GO term: retinal bipolar neuron differentiation
Species: Sus scrofa
Database: Gene Ontology annotations
Description: The process in which a relatively unspecialized cell acquires specialized features of a bipolar cell, the last neuron to be generated in the retina.
Identifier: GO:0060040
Parent terms: is a glutamatergic neuron differentiation; part of neural retina development; part of retina morphogenesis in camera-type eye
Aspect: biological process
Evidence codes: IEA electronic annotation

Genes annotated directly (1):
- ZHX2 (zinc fingers and homeoboxes 2): involved in, IEA
